Organism: Homo sapiens
Source: ChEA3, Enrichr query co-occurrence library
Content: the 300 genes that most often appear with the factor in gene lists submitted for enrichment analysis

Co-occurring genes (298):
NCOA3, DLEC1, EGR1, FGFR1, ZNF793, ZNF540, ZNF677, ZFP30, ZNF135, ZNF667, ZNF528, CADPS2, COLEC11, TGFBR3, EBF1, ARHGAP42, ZNF415, CXCL10, LHFPL3, ZNF607, ZNF610, NR4A3, SESN3, DOK6, PXDN,
DMD, HOOK2, ZNF571, ZNF471, DDR2, ZNF568, ZNF844, ZNF253, ZNF491, MPPED2, TCF7L2, OSER1, CD200, HHAT, PDGFRA, ZNF585B, ZNF681, ZNF665, ZNF573, SOX5, NTRK2, SMIM29, PTP4A3, ZEB2, PCDH9,
MEIS2, TXNIP, SORBS2, ZEB1, NBEA, LPAR1, ZNF626, PCDHB16, TSHZ2, THBS1, CACNA1A, ZSCAN18, ZNF404, LRIG1, FMO4, ATP8A1, ARID5B, NEURL1, ZNF391, ZNF439, SYNE3, NEGR1, BACH2, RUNX1T1, ANGPT1,
CHD6, ANK2, ZFP28, FAT4, TINAGL1, PCDHGA5, DPY19L2, DPYSL2, NPTX1, FOS, KCNMA1, METAP2, ZNF502, ZNF493, ABCA1, ZNF154, SERPINB8, LEF1, ZFP14, ZNF578, ZNF345, BCL2, POPDC1, AKAP12, SOCS2,
GUCY1A1, PKIA, PLPP3, ZNF483, NAP1L3, ZNF570, ZNF682, KIT, MICU3, EPAS1, TNFRSF19, ENPP2, ESRRG, PCDH7, PEG3, LGALS12, ITGB8, GHR, MAMDC2, ZNF331, ZNF441, ZNF454, ZNF569, ZNF492, LIFR,
FMN2, NEXN, NPRL3, CYP1B1, ZNF300, ZNF440, ZNF208, CCND2, DUSP6, LRRN3, ID4, GNG2, CYYR1, NRXN1, ZNF829, ZNF229, SGK3, FOSB, ARHGAP20, ZDHHC15, FAM184A, PDE4D, DACH1, GATA6, ZNF585A,
ZNF563, ZNF529, PDPK1, NMNAT2, S1PR1, NFIB, CXCL12, AKAP6, EDNRB, SEMA6D, VSIG2, MELTF, AASS, MMRN1, NAALAD2, AURKB, NRXN3, ZNF737, ZNF470, ZNF257, CYP21A2, EPHA4, AOX1, TENT5C, NRN1,
FGF9, ZFPM2, ZNF880, ANGPTL1, CPAMD8, DACT1, ADRA2A, ZNF709, ZNF790, ZNF429, ZNF117, ZNF354C, NRXN2, CPA4, ARRDC4, RNF150, AHI1, HEY2, VCAN, ZNF347, ZNF418, ZNF43, TNS1, IGFBP5, FIGN,
NR4A2, PIGU, FZD9, FLRT2, RNF180, ST3GAL6, ABCB1, GFRA1, ZNF83, PROX1, FAM171B, STOX2, BEX1, MEIS1, BCL11A, EPSTI1, VGLL3, PLEKHH2, LGALSL, ZNF542P, ETV5, PGAP1, KLF4, MLF2, EBF3,
ZFHX3, MSRB3, MEG3, ARRDC3, EGR3, SATB1, ZNF486, AFF3, ACVR1C, PDE4B, BHLHE40, SOX6, CSGALNACT1, SGK1, TRIM58, GAS7, NRCAM, EBF2, SETBP1, ZNF615, PLXNA4, SCN3A, PRDM16, SLIT2, RAB30,
RBMS3, ZBTB16, HDAC9, ADAMTS1, DPYSL3, ABLIM1, ZNF566, CPED1, ZNF788P, ZNF577, DST, ST6GALNAC3, MECOM, PAPPA, FRMD3, HOOK1, CAV1, ZFP82, CRISPLD2, PYGO1, NT5E, CCDC80, SLC25A27, TLE4, MAP1B,
ZNF763, LONRF2, ZFHX4, DCLK1, GIPC2, PCDH18, RORA, ANTXR2, RGMA, TENM1, HMGCLL1, CHRDL1, RHOB, ADAMTS5, PAEP, ZNF804A, CYBRD1, UNC5C, PIK3R3, CNTN4, MTUS1, WDR17, CLSTN2

Transcription factor: ZNF781 (zinc finger protein 781 (pseudogene))
